Organism: Homo sapiens
Source: SynGO

Annotated genes (2):
- KCNJ9 (potassium inwardly rectifying channel subfamily J member 9): PMID 10956667 (nonneuron, patchclamp, overexpression, antibody)
- RIMBP2 (RIMS binding protein 2): PMID 29967030 (intacttissue, confocal, patchclamp, knockout)

Synaptic term: regulation of presynaptic membrane potential
GO term: GO:0099505
